EIF2AK1 (eukaryotic translation initiation factor 2 alpha kinase 1)
Homo sapiens, KEA3, GTEx.coexp library

Content: genes co-expressed with the kinase across GTEx samples

Co-expressed genes (300):
ABCC13, ADIPOR1, AHSP, ALAS2, AMIGO3, ANKLE1, ARHGAP19-SLIT1, ARPC3, ASCC2, ATP6V0B, B4GALT3, BCL2L1, BLVRB, BMP2K, BPGM, BRMS1, BTNL10P, C11orf40, C9orf78, CA1, CA3-AS1, CCDC125, CCNDBP1, CD300A, CDA,
CDC34, CEACAM21, CEACAM3, CEACAM8, CEBPE, CHMP2A, CISD2, CNPPD1, COMMD9, COPZ1, CR1L, CT47A10, CT47A11, CT47A2, CT47A3, CT47A4, CT47A5, CT47A7, CT47A8, CT47A9, CTAGE15, CYB561D2, CYTIP, DARS1-AS1, DCAF11,
DCAF12, DCANP1, DEDD2, DEF6, DENND1C, DMTN, DPM2, E2F1, E2F2, EPB42, ERMAP, ERP29, ESRG, FAM117A, FBXO7, FCN1, FECH, FKBP8, FKBPL, GAGE12D, GAGE2C, GATA1, GBA1, GFI1, GFI1B,
GFUS, GLRX5, GOLGA2P2Y, GP1BA, GP9, GPX1, GRAP2, GRK6, GSPT1, GUK1, GYPA, GYPB, GYPC, GYPE, H2AC13, H2BC13, H2BC4, HBA1, HBA2, HBB, HBD, HBG1, HBM, HBQ1, HBZ,
HCST, HDDC3, HDGF, HMBS, HPS1, IFIT1B, IL2RG, IL40, KLF1, LINC00239, LINC00570, LINC00853, LSP1, LYL1, LYPLA2, MAP2K3, MARCHF8, MBNL3, METTL9, MFSD2B, MIMS2, MIR101-2, MIR1270, MIR2053, MIR30D,
MIR3156-3, MIR3201, MIR320D2, MIR3661, MIR383, MIR4445, MIR4665, MIR4699, MIR4770, MIR504, MIR514A3, MIR517B, MIR520B, MIR548AB, MIR548AE2, MIR548AG1, MIR5579, MIR5583-1, MIR892C, MKRN1, MPDU1, MPIG6B, MPP1, NCF1, NFE2,
NINJ2, NMRAL1, NPRL3, NSUN3, OAZ1, OR2T8, OR2W3, OR51A7, OR51B6, OR51G2, OR51I1, OR51I2, OR51J1, OR51L1, OR51M1, OR51Q1, OR51S1, OR51V1, OR52A1, OR52A5, OR52B4, OR52E2, OR52E4, OR52E8, OR52H1,
OR52M1, OR52W1, OR52Z1, OR56A3, OR56A4, OSBP2, PADI4, PCED1B-AS1, PF4, PGLS, PGLYRP1, PHF23, PHOSPHO1, PLEK2, POC1B, PPBP, PPP1CA, PPP4C, PRAM1, PRELID1, PRORP, PRR13, PRR20B, PRR20C, PRR20D,
PSD4, PSMB10, R3HDM4, RAB8A, RAC2, RBM38, RFESD, RFXANK, RHAG, RHCE, RHD, RINL, RNA5S10, RNA5S11, RNA5S12, RNA5S13, RNA5S14, RNA5S15, RNA5S16, RNA5S2, RNA5S3, RNA5S4, RNA5S5, RNA5S6, RNA5S7,
RNA5S8, RNASE2, RNASE3, RNASEK, RNF10, RNF113A, RPS6KA1, RPUSD1, SEC23B, SEMA4A, SH3BGRL3, SHLD1, SIAH2, SLC25A37, SLC25A39, SLC35A2, SLC39A9, SLC4A1, SLFN14, SMIM1, SNORA58B, SNORD115-18, SNORD36C, SNORD43, SPNS3,
SPTA1, STK16, STMP1, STRADB, STXBP2, STYXL1, SUPT4H1, SUSD1, TANGO2, TARM1, TCEANC, TCP11L2, TESC, TKT, TMCC2, TMEM33, TMEM86B, TRAPPC1, TRAPPC6A, TREML1, TRIM10, TRIM58, TSPO2, TTTY17B, TXNDC12,
UBA52, UBALD2, UBB, UBXN6, USP17L12, USP17L17, USP17L19, USP17L20, USP17L24, USP17L25, USP17L26, USP17L27, USP17L28, USP17L29, USP17L30, VHL, VMA12, VSTM1, WAS, XPO7, YIF1B, YIPF3, ZDHHC12, ZDHHC24, ZNF321P
